PMC5444746-oncotarget-08-30328-s002.xlsx-SI02 Gene Symbols-1408 ChIP-Seq H3K9ME ChIP-Seq KDM3A Transcriptomic Up Regulation Differential Expression
Homo sapiens, Enrichr library Rummagene signatures

Study: PMC5444746
Set type: gene sets mined from supplementary tables of open-access papers
Resource: https://rummagene.com/

Labelled up (1383):
DCN, SUCLG1, NIT2, FAIM, ANKDD1A, KCTD3, CSNK1A1, CNOT6, CEP63, JMY, CCT2, CRTAP, RPL26L1, WWP2, SFXN5, PXMP4, DDX24, NME2P1, TXNDC16, ELOVL6, ARID1A, DOHH, MPRIP, CBLC, SRPK1,
CDK5RAP1, SF3B1, ZBTB16, SDCBP, DIABLO, DEGS2, KLHL35, CYP2E1, TMEM69, RIOX2, PEDS1-UBE2V1, RPL32, TDRD3, ATAD3C, BCL2L1, HOPX, ACTN2, FAM174B, RGS10, CD8A, AIDA, PAPSS1, ZNF777, HMGN2, MSR1,
SRPK2, TMEM266, DDX10, TNS3, CTCF, PYM1, MICAL2, AQP3, PTP4A3, CTHRC1, ABCA1, EDN2, MEST, ATP6V1C2, ZFP36L1, MRPS14, FMO4, STAP2, MRPS27, MT2A, OCIAD2, DENR, SCAND1, FSTL1, DPH5,
FOXO3, RARS2, MINPP1, TNPO2, NME2, TRMO, AIMP2, CCNG1, GARRE1, PIP4K2A, TTR, MYOF, FGL1, ABLIM1, IGFBP3, MRPS35, FHIT, PSD4, IFIT2, UQCRB, CCT6B, AFAP1L2, CDC42EP1, TMEM98, RCAN3,
ENDOG, GOLGB1, RERG, RAI14, ANKRD52, MKRN4P, CLDN23, CDKN2C, USP1, GATD3, BBX, ATP6V1E2, SGCE, VPS13A, TPM4, TACSTD2, AUTS2, MCOLN2, TOR1AIP2, SERHL2, SCRN1, TTC8, SLC39A11, TP53INP1, CAMK2B,
CRACD, FRMD4A, SFT2D2, RPRD2, SLC66A2, UBE2H, HIPK2, WASL, GRSF1, CDKN1C, CAMK2D, GPR137C, TBL1XR1, CHURC1-FNTB, PTP4A2, IPO7, PCMTD1, WWC1, CHST15, MLKL, HMGN1, TFAP2C, MYO5B, CUL4A, ANKRD6,
DDX28, MESP1, ATP1A1, API5, RPE, FLNC, POLL, EFNB3, PPIF, SHANK2, LPGAT1, BRIP1, MT1X, MAP4K4, NELL2, TMEM45A, MTERF1, PFKFB2, SWAP70, SYK, CDH6, ARHGEF19, RCL1, LARP6, RPL39L,
UBE2V2, TCEA1, CPNE1, RYK, ATP5PO, MOCS1, MYL9, IL13RA1, SH3PXD2A, AKR1C1, GAL, SMS, RNF144B, DCTD, SEL1L3, RRBP1, SPATA18, THUMPD1, ITM2C, CHURC1, LYSMD2, GJA1, MMEL1, EXOSC2, COPZ2,
ZSWIM4, MMAB, RPS29, RCN2, CA12, CYP2C19, EGFR, TOP1MT, PMP22, MRPS5, SORD, SPTLC2, PDCL, RRAS2, DSTN, MCCC1, PITX2, SLC16A9, CLTA, MTUS1, SORBS2, FABP7, CD24, ADD3, MUTYH,
CIB2, DOCK8, GRIN3A, ATP6V1G1, PTPN6, BTBD7, ADGRG1, KIAA1191, PACSIN3, VAV3, CHODL, LRRC49, ZNF444, PDLIM1, STARD3NL, TACO1, PIK3CB, MPND, RAB3IP, ANKRD34A, POU5F1B, THRA, CEBPD, RAB20, LIMK2,
SLC43A2, CREG1, TOMM70, GNB1, MATN2, ATAD3B, FAM117B, SERTAD3, PFKFB3, NRCAM, ARHGEF10, PLIN2, DDC, NSD3, TTC3, ZNF880, EPHA3, MACROH2A1, YARS2, GC, TGFBI, HES2, RPS26P11, SERPINB6, ELF5,
SLC25A13, IQCB1, ACOT4, ESPNL, HAUS4, WASF3, ASAP3, MAP2K1, CLIC3, ANXA2P2, FTH1, TCP10L, PMF1-BGLAP, TBPL1, CFAP36, SINHCAF, ODAD2, ZNF512, ZNF384, ACOT11, NUB1, CROCC, PPP1R9A, RPLP1, NACA,
ZBTB3, GAS1, NUFIP1, SLC30A1, HDAC2, NSMCE2, ASB9, DOK4, GALNT10, LAT2, FXYD3, LPAR3, RAB25, FTO, FCMR, ST6GAL1, PLA2G4F, DLG5, PHF21A, RORC, CCDC91, GPR162, WASF2, LRRN1, ASGR1,
FHOD3, ZCCHC17, EMP1, LRRC8A, PLCB1, ATAD3A, A1CF, FABP6, NEFH, STX16, PRKCD, UGP2, LPL, EPHX2, LAMB1, SCNN1A, PARL, AGR2, CLDN1, RASL11A, CRYZL1, AR, C1QTNF1, SELENON, CBLN2,
CASP6, SMAD3, ABCC5, RIN2, ULK3, CALML4, PLAT, NFIB, LETMD1, MYH15, HSP90AA1, SRI, CMTM3, PAK6, RAP1GDS1, RALGDS, ASS1, MOSPD3, AP2B1, SUCLG2, TPM1, ANXA2, KLHDC8B, IGFBP1, GOLM1,
SAR1B, SBNO2, COMMD10, CNOT9, COLEC12, NMD3, JPT1, TWF2, PUS7L, RNF145, DIS3L, E2F1, PAPOLA, RUVBL1, DPYSL2, FAM234B, NASP, PBRM1, NUPR1, TRAF5, CUL5, TXNDC15, DLD, GRM8, RFX5,
RAB12, MSRA, ALDH3A2, TMPRSS2, DNAJC19, RAB3B, PABPC4L, SNX6, ADA, ZNHIT3, TSPAN15, SPR, HK1, CASP3, POLE3, TUG1, P3H2, SCG3, KDM3B, METTL13, PIP4P2, TMEM9B, CYB5A, MFSD6L, TSKU,
SPDEF, EXOC2, DUSP22, SEMA4D, USP9X, SMOX, JDP2, MRPL1, IMPACT, STAT5A, FOXP4, CELSR3, BZW2, SLC35F2, ZMYND11, OSBPL2, SPAG16, VPS72, TRIM2, SCPEP1, SERPINH1, EEF2K, RDH10, CANT1, KLHL8,
CXXC5, ABCC4, NKX3-1, SUB1, FAM86B2, PDCL3, BST2, RPL29, PFDN1, NPY, NFASC, RFX7, PLPP1, VTI1B, MTBP, SYNM, PTK2, RPS26, IFRD2, RSU1, CHKA, PLEKHF2, ERRFI1, NUP93, TACC2,
NAA11, TUBA4A, NDUFB3, DOCK7, RFWD3, GUCY1A2, TGIF2, RAB11A, ZC3H7A, TM6SF2, FOXC1, NETO2, MRPL15, PKNOX1, ZNF385A, EMILIN2, FUNDC1, TMEFF2, BMPR2, HNF4G, ELOA, ATAD1, PRKAG2, ZMIZ1, SYT4,
KIF1A, FZD6, FDFT1, COPS7B, KRT80, MAD2L1, CGNL1, HNMT, KRR1, FEZ2, MAP1B, SLC2A12, TOR1AIP1, DYNC1LI2, BUD13, MX2, OCEL1, ZNF189, ABCB10, ENOX2, ZMYND8, GRB7, NBAS, MYD88, CFAP97,
RRAGD, RHOBTB3, NRBP2, ALDH3B2, LONRF2, KLF10, PLAAT3, IDH2, ISCA1, CCNL2, CHMP6, FAM20B, ODAM, KLK1, GGTLC1, AHCTF1, DDIT4, SPINK4, SLC60A1, CSNK2A1, DPYSL3, ACACB, ADGRL2, CNKSR3, SLC16A14,
EPS8, MAPK1, JAGN1, MRPL32, ARPP19, AK3, USP21, PRKCZ, FAM13B, HNRNPD, TRIP6, NEK6, KIF5B, NOP56, PCGF5, IQSEC2, SLC16A6, LRRC37A3, MAN1C1, EIF2AK1, NFIC, SETMAR, SMPDL3A, SMU1, MATR3,
NAP1L1, LDLR, EML1, SMAD4, MTHFD2, PBLD, BCAR3, CRABP2, NEDD4L, CSNK2A3, DUSP2, TMTC2, PRPS2, EEF1AKMT1, PDZK1IP1, HSD3B7, LMBR1, SUMF2, CD9, FKBP4, CAMK2N1, AKAP10, RPS6KA5, SLC26A3, NR1H4,
PARVA, ZC3H15, FBXO45, HNRNPF, PDE5A, ARHGEF16, CD46, DELE1, IFT38, OTULINL, VRK3, HEMK2, GSDME, ARHGAP20, PTPN21, ALDH5A1, EIF2B3, MED24, DNAJC13, TMC5, PGC, RAC2, STX2, TFAM, RPL8,
EDARADD, NEGR1, GPN2, ZNF32, DEF6, NDUFA13, NUCKS1, RASD2, TTC16, IER5, LGALS8, CFAP300, LGI2, ETS1, PRPSAP1, ANO6, SLC45A3, PMF1, MAPK8IP2, TCHP, NT5DC3, PON1, CBLL2, RBM18, TCEA3,
ZNF618, CEBPB, ARFGEF3, ENPEP, VCL, MRPS30, RAB31, YWHAG, GALM, MXI1, RIOK1, THOC7, ITSN1, CMIP, PTPN3, CAST, YY1, COQ10A, CX3CL1, GIN1, EIF3H, ALKBH8, DLX3, PLPP6, CLGN,
CCNDBP1, FAM89A, CILK1, MDFIC, CIART, GSTZ1, MRPL35, MAP2K5, PEDS1, ICA1, NSUN4, RDH5, NRDC, EEF1A2, COCH, AIF1L, GLIPR2, TSLIG3A, CANX, PIGB, KHDC1, ARHGEF3, BRD8, MX1, ZMYND12,
TSGA10, SMC2, RPRML, RNF220, LPIN1, COL28A1, CPS1, LAP3, HDHD2, PRKAR1B, PODXL, ARID2, DGUOK, ALPL, PRKDC, PCDH7, HES1, KLHL2, SLFN13, RPEL1, TST, FSCN1, TMEM18, AK2, ZNF395,
CYREN, SRD5A3, PPIE, UTP14C, ADORA2B, RC3H2, LMNB1, RETREG1, TOB1, TIPRL, PTK2B, ITPRIPL2, NME5, TXN, RGS20, SCP2, KRCC1, ACSL3, POLR1E, TJP2, CFAP298, UBQLN1, RBM43, CHCHD7, THAP11,
AP1G1, GSTO1, NR3C2, TBCC, CCDC102A, RNF187, ASRGL1, CCN2, RBM39, AP3M2, NTS, ARHGAP15, RPIA, ZDHHC1, PTGER1, MTA3, ST7, RPS15A, RRM2B, AVEN, MB, GGTLC2, SLC26A2, PDCD5, WDR47,
NUDT3, POLG, KCNK1, HMGCS2, LMO4, NUDT7, GATC, STAT6, NINJ1, DHRS4L1, MOCS2, CLASP2, CLRN3, GLE1, HSD11B2, RAB18, CRBN, RCN1, KMT5B, TAF12, MSI1, FGD3, SLCO2B1, CDC50B, TRIM24,
NIBAN1, ELMOD3, BIVM, SSB, KCNMA1, PPM1E, SNRPN, KCNN2, PRRG4, TBC1D10B, BUB1B-PAK6, RPL7L1, ARHGAP17, TBCA, VCF1, DAGLA, RILPL2, GADD45G, MEX3B, PRSS23, FER, NGEF, ARFGEF2, H1-10, PPTC7,
MYBPC1, CKB, ARRDC1, DTNBP1, ATP6V0D1, SELENBP1, LRMDA, GRAMD1A, ZNF385B, ST8SIA1, ASF1A, ABR, PEPD, STARD10, ZNF24, TEAD4, FNBP1L, BORCS7, PITPNA, NUDT2, RAP1GAP, LAD1, PACSIN2, PRPH, FBXO4,
FAM81A, HIF1A, SLC31A2, KLHL12, MRPS10, S100A6, CLEC2D, VPS37D, PRELID3A, PRC1, MKNK1, LITAF, SNAP29, UTP14A, PNO1, C8orf44-SGK3, GRHL2, ABHD11, YWHAZ, MKRN1, CLDN14, CACNB3, ST8SIA4, THBS4, MRPL19,
AKR1C2, IPO5, SQLE, G3BP2, RIOK3, CHERP, GPSM1, SGSM1, OSBPL10, STK16, DCLRE1A, MAPKAPK5, SCIN, HSCB, ACBD3, DNAAF10, DOCK9, FAM184A, MBOAT2, RRM1, ZNF438, ROBO1, GABRB3, RASSF5, VHL,
RSRC1, ALCAM, VIPR1, TWF1, SMARCA4, RAVER2, TMEM185B, MCRS1, PPIA, FAM86B1, PRKX, NET1, BBS1, GOLGA4, THAP4, SLC38A1, CMTM7, ERGIC1, CCDC59, PPDPF, FUBP3, BAZ1B, GTF3C4, RIPOR1, CD6,
ASXL1, LRRCC1, AZGP1, CNN3, PRRX2, ETNK1, MSX1, MAP7, CBLL1, CTSO, KIF12, ARV1, GNG7, SMYD2, F3, CSE1L, BIK, TRIP4, TENT2, HES6, CSTF2T, MBTPS1, NR1D2, SREBF1, SLC30A9,
RPAP3, DCTN6, BAIAP2L1, ABLIM3, B3GNT3, PSTPIP2, ITPR3, TUBB2B, LDAF1, FKBP5, HECA, JUP, ANXA9, RWDD3, DHRS4, ZNF362, KCNK2, MCM4, SYF2, MTFR1, EPDR1, TMOD2, SORBS3, CNTFR, CPLANE1,
NMNAT3, TLE2, CRTC3, ABCC6, EDC3, MIB1, MATK, SDHC, MYO5C, SH2D4A, SNURF, CPNE8, SEPTIN7, DMAC2, SERHL, ARHGEF2, TBC1D2B, OR9Q2, NOAZFP, QDPR, NARS2, ATP5MC1, CEP57, SENP6, SNX3,
EPSTI1, INPP4B, MIX23, MYH14, MTHFS, PDE9A, CYP1B1, SUCLA2, IVNS1ABP, NFYC, CERK, POU5F1, SMG7, PPP2R2B, DNAJC21, ASAP1, HTRA1, RNASEH2B, NPM2, AKR1C3, ATP13A2, CALD1, FECH, MAT2B, MYO1A,
TRMT11, RSL24D1, CXCL13, HERPUD1, CCDC88C, GTF2IRD1, KAZALD1, AMACR, GPR150, DDX59, DUSP11, CITED2, PLA2G3, SHARPIN, FUT4, LRRC37B, SNX4, TRAF3IP2, SLC35F1, ECPAS, NAMPT, RMI1, HSP90AA4P, MRPL45, ATXN3,
DHX36, HACL2, CUEDC1, PSPC1, TUB, PXYLP1, WDR70, SERGEF, EEF1A1, NCOR2, FERMT1, RDM1, BCHE, HOXB13, ERMAP, PLAUR, PUS1, MINDY4, SNAPIN, ZNF473, RPL26, KDF1, PDAP1, PRR16, CYP2C18,
GRTP1, RPL36AL, FAM111A, DCP1A, URM1, LSM4, SGCB, CPT1C, USP4, LANCL2, KLK15, XPO5, C5, CARD10, TSEN2, DUT, NEDD4, AMD1, ATF1, HTR6, MRPS26, SOD3, PTPN2, ARMH4, UBP1,
TMEM64, OIP5, FYN, PDCD2, APOH, THBS1, LRATD2, TLE6, PDIA2, KCNIP3, TNC, SMAD7, ZNF358, GGT1, FH, NME1-NME2, FNTB, ANK3, CRISPLD1, STEAP3, TADA2B, MSL3, CLASP1, COPG2, OSBPL5,
EXOC1, MINDY1, VEGFC, IGF1, RTTN, ZNF608, SLCO2A1, ZNF148, EFNA1, RARG, LYSMD1, APOD, AK5, KRT19, TPD52, EEF2KMT, VPS37B, MRPS22, BRPF3, HOMER2, HABP2, RBP7, RBM17, CWF19L2, SYPL1,
SIAH1, AKR1C4, USP46, STYK1, STK3, THOC6, NFKBIA, BAIAP2L2, ZFP1, DLL3, SKIC3, OSBPL8, CASP7, RGS2, AMHR2, NANS, ARHGEF7, SMYD3, UBXN8, LIPC, BCL10, PGM1, NDRG1, SUSD2, TMEM44,
CRISPLD2, SPOCK1, SPSB1, NOS3, GMPPB, ZNF217, FZD9, NEDD1, UACA, MTX3, BNIP3L, PCOLCE2, BPNT2, FZD4, SMAGP, QTMAN, TRERF1, ACSF2, ZBTB5, ZNF277, TRIP13, ANKMY1, CBR4, LDHD, GCSH,
TRIM44, MAF, USH1C, GSTM3, IFTAP, RPL36A, MAD2L1BP, NUS1, DYRK4, EEF1A1P5, KLHL7, MEP1A, TOMM34, HERC6, APRT, TRAK1, UBAC2, RASSF9, LARS2, RNF8, CITED4, SFTPD, CD44, MKKS, SRGAP3,
RTN1, SORL1, PPFIBP2, ARHGAP24, TSC22D1, ELAC2, MSRB2, GGTLC3, TBC1D8, USP41P, EFEMP1, DHX40, USP18, TRIM36, AP1G2, RAB11FIP2, MAPKAP1, HDDC2, TCERG1, TMTC4, ADRB2, UBE2L6, EHF, PFKP, MACROH2A2,
CYP2C9, GGT2P, MAP3K4, LRRC37A, PLEKHH1, TOB2, SV2A, ID4, FAM178B, VOPP1, PBX1, FOXD1, TXNL4A, DHRS4L2, LRRC37A2, PPP1R1B, TSPAN31, KIT, NECAB1, MARCKS, MAP2, SLC24A1, SLC6A15, YWHAE, FOXL2,
TOP2A, ZNF467, NFIX, JPH1, SUSD1, MCCC2, CKAP4, SLC44A1, GPN3, PCNP, CAV2, EPS8L1, SEPTIN4, ELL2, DUSP23, OMA1, PLEKHA2, GUF1, SP110, STIP1, HEATR5A, SPATA20, ARL4A, CCDC50, PRICKLE2,
CMPK1, PMEPA1, SMARCE1, TFAP4, ERP27, MCRIP2, ARHGAP10, EBPL, HSPA4, ADGRF5, LIMK1, CYFIP2, GABRR3, PPP1CB, PKIG, DNAL1, SLC47A2, PDE6B, SHD, SDCCAG8, SLC47A1, VIL1, GGT3P, SLC44A2, G3BP1,
ZZZ3, RNF20, SRRM1, CCDC136, INMT, POLR3H, FAM110B, PLSCR1, CLMN, GMPR, PARP12, MED30, CDH3, ABHD12, USP22, OSTC, ECHDC3, S100A13, GHR, EFNB2, TPD52L1, KHDC1L, FAM177A1, ELL, CNTN4,
PRKY, PACSIN1, HOMER3, ANKRD1, PNMA2, ABCG2, PPM1A, NECTIN4, SMOC1, LONP2, IKZF2, CTTN, NAT10, SLFN11, STX8, SGK3, SLC17A4, HDAC11, RIMS3, PHF2, SOCS2, ZBTB47, PAK2, BTG1, MAPK13,
ALDH7A1, ATOH8, PTMA, LFNG, ALOX15, MAFB, DHRS2, MEX3C
